Organism: Mus musculus
Source: miEAA, NPInter mature

microRNAs (6):
mmu-miR-1192, mmu-miR-216b-5p, mmu-miR-338-3p, mmu-miR-495-3p, mmu-miR-582-3p, mmu-miR-6240

microRNA set: Pgm2l1
